Gene set: response to prostaglandin
Species: Homo sapiens
Database: Harmonizome dataset GO Biological Process Annotations
Description: Any process that results in a change in state or activity of a cell or an organism (in terms of movement, secretion, enzyme production, gene expression, etc.) as a result of a prostagladin stimulus. (Gene Ontology, GO_0034694)
Link: http://amigo.geneontology.org/amigo/term/GO:0034694
Set type: biological process
Association: gene-biological process associations from curated gene annotations
Measurement: association by literature curation

Genes (23):
- PTGER2 (prostaglandin E receptor 2)
- OXT (oxytocin/neurophysin I prepropeptide)
- APOB (apolipoprotein B)
- GNB1 (G protein subunit beta 1)
- PAX6 (paired box 6)
- SFRP1 (secreted frizzled related protein 1)
- AKR1C2 (aldo-keto reductase family 1 member C2)
- ADCY6 (adenylate cyclase 6)
- PTGFR (prostaglandin F receptor)
- PTGDR (prostaglandin D2 receptor)
- TGFBR3 (transforming growth factor beta receptor 3)
- EDN1 (endothelin 1)
- CCL21 (C-C motif chemokine ligand 21)
- CCL19 (C-C motif chemokine ligand 19)
- SERPINA7 (serpin family A member 7)
- AANAT (aralkylamine N-acetyltransferase)
- CCR7 (C-C motif chemokine receptor 7)
- YY1 (YY1 transcription factor)
- PPARG (peroxisome proliferator activated receptor gamma)
- TNFSF4 (TNF superfamily member 4)
- AKR1C3 (aldo-keto reductase family 1 member C3)
- TNC (tenascin C)
- GNG2 (G protein subunit gamma 2)
